Relations of Homo sapiens MYC in MSigDB transcription factor motif sets, through Pathway Commons

MYC controls expression of AATF; ABCA1; ABCA2; ABCB6; ABCC4 [PMID 25461681]; ABCE1; ABHD17B; ABTB2; ACACA; ACAN; ACAP3; ACLY; ACTMAP; ACVR2A; ACVR2B; ACY1; ADAM10; ADAM12; ADAMTS17; ADAMTS19; ADAMTS3; ADCK1; ADCY3; ADD3; ADGRB2.
MYC controls expression of ADISSP; ADK; ADNP; ADPRHL1; ADSS2; AEN; AFF2; AFF4; AGMAT; AGO2; AGRP; AHCTF1; AIFM3; AJUBA; AK2; AK3; AKAP1; AKAP10; AKAP12; ALDH18A1; ALDH1A2; ALDH3B1; ALDH6A1; ALDOA; ALG1.
MYC controls expression of ALOXE3; ALX4; AMD1; AMDHD2; AMER1; AMMECR1L; AMPD2; ANAPC10; ANAPC13; ANGPT2; ANKHD1; ANKHD1-EIF4EBP3; ANKMY2; ANKRD12; ANKRD13B; ANKRD17; ANKS1A; ANKZF1; ANXA6; AP1S2; AP3D1; AP3M1; APEX1; APLN; APOA5.
MYC controls expression of ARF6; ARHGAP12; ARHGAP17; ARHGAP20; ARHGAP44; ARHGAP45; ARL2; ARL3; ARMC6; ARMCX1; ARMCX2; ARMCX3; ARMCX4; ARMCX6; ARMT1; ARPC5; ARRDC3; ARRDC4; ARX; ASCL1; ASCL2; ASPSCR1; ASS1; ASXL1; ATAD3A.
MYC controls expression of ATAD3B; ATF1; ATF4 [PMID 30266318]; ATF7IP; ATG5; ATG9A; ATIC; ATL2; ATOH8; ATOSB; ATP1B3; ATP5MC1; ATP5PB; ATP6V0B; ATP6V1A; ATP6V1C1; ATP6V1H; ATP7A; ATXN3; ATXN7L2; AVP; AVPI1; B3GALT2; B3GALT6; B3GNT9.
MYC controls expression of B4GALT2; BACH1; BACH2; BAP1; BARHL1; BATF2; BATF3; BAX [PMID 11103792, 15034932]; BCAS3; BCKDHA; BCL11B; BCL6; BCL7C; BCL9; BCL9L; BCOR; BDNF; BEND4; BEX1; BEX2; BEX3; BFAR; BHLHA15; BHLHE40; BHLHE41.
MYC controls expression of BLOC1S1; BMP2; BMP2K; BMP4; BMP6; BMP7; BOK; BRD2; BRDT; BZW2; C14orf132; C1QBP; C1QTNF5; C1orf21; C1orf43; C21orf91; C2CD2L; C9orf85; CA10; CA14; CACNA1D; CACUL1; CAD [PMID 9811896, 9869632, 11673469, 12177005, 12776177, 17967894]; CALB2; CALM2.
MYC controls expression of CALM3; CAMK2D; CAMK4; CAMKK1; CAMKK2; CAMKV; CANX; CATSPER2; CATSPERD; CBARP; CBX5; CBX6; CBX8; CCAR1; CCDC191; CCDC6; CCER1; CCND1 [PMID 25933419]; CCNYL1; CCT5; CD164; CD2; CDC14A; CDK16; CDK2.
MYC controls expression of CDK20; CDK5R1; CDKL5; CDKN2C; CEACAM5; CEBPA [PMID 7556187, 12695333]; CEBPB; CELF1; CELF4; CELSR3; CEP57; CEP63; CEP83; CFAP57; CFL1; CGN; CGREF1; CHD4; CHRM1; CHRNA7; CHST11; CIPC; CITED1; CITED2; CLCN2.
MYC controls expression of CLEC18C; CLIP2; CLN3; CLTC; CLUH; CMTM8; CNBP; CNNM1; CNOT4; CNPPD1; CNPY2; CNPY3; CNST; COL25A1; COL2A1; COMMD3; COMMD8; COPS7A; COPZ1; CPEB4; CPNE5; CPT1A; CRABP2; CREBZF; CRK.
MYC controls expression of CRMP1; CSDE1 [PMID 12747840]; CSK; CSMD3; CSRP3; CTBP2; CTIF; CTSA; CTSF; CUL5; CUTA; CXCL14; CYP2D6; DAZAP1; DAZL; DBP; DCAF11; DCAF17; DCHS1; DCT; DCTN4; DCTPP1; DCUN1D4; DDX18 [PMID 8861962]; DDX3X.
MYC controls expression of DDX4; DDX5; DENND6A; DERL3; DHX35; DIABLO; DIAPH1; DIP2B; DLC1; DLGAP4; DLL4; DLX1; DLX2; DNAAF6; DNAJB5; DNAJB9; DNAJC11; DNMT3A; DNTTIP2; DOHH; DOLK; DOP1A; DPAGT1; DRD1; DSCAM.
MYC controls expression of DTNA; DUSP1; DUSP4; DUSP7; DVL2; DYM; DYRK1B; DZIP1; E2F3 [PMID 10779353]; E2F8; EBAG9; EBNA1BP2; EEF1B2; EEF1E1; EFNB1; EFTUD2; EGLN2; EGR3; EIF3A; EIF3B; EIF3E; EIF3J; EIF4A1 [PMID 18593934]; EIF4B; EIF4E [PMID 8327497, 18593934].
MYC controls expression of EIF4G1 [PMID 18593934]; EIF5A; ELAVL3; ELK1; ELOVL5; ELOVL6; EMC1; EME1; EN1; EN2; ENO3; ENOPH1; ENPP2; ENPP6; EPB41; EPB41L3; EPB41L4B; EPC1; EPHA2; EPS8; ERCC6; ERF; ERLIN1; ESR2; ESRP2.
MYC controls expression of ESRRA; ESYT1; ETF1; ETV1; ETV4; EVC2; EWSR1; EXOSC5; EYA4; FABP3; FADS3; FAF1; FAM117B; FAM13B; FAM76B; FAM89B; FARP1; FAXDC2; FBL; FBXL19; FBXO33; FBXW7; FCHSD2; FEN1; FGF11.
MYC controls expression of FGF14; FGF19; FGF20; FGF6; FHOD1; FKBP10; FKBP11; FKBP5; FLT3; FLVCR2; FMR1; FOSL1 [PMID 17643117]; FOXA2; FOXD3; FOXF2; FOXJ3; FOXO3; FOXRED2; FPGS; FRMD3; FRMD4A; FXR1; FXR2; FXYD2; FXYD6.
MYC controls expression of FZD6; G6PC3; GABARAP; GADD45B; GADD45G; GALNT4; GAPDH [PMID 10823814, 12695333]; GAR1; GATA4; GATA5; GCSH; GEMIN4; GET3; GET4; GFI1; GGN; GIGYF2; GIT1; GJA1; GK; GLA; GLB1L; GLS2; GLYR1; GMFB.
MYC controls expression of GNA13; GNAS; GNB2; GNL1; GNL3; GNPTG; GPC3; GPD1; GPM6B; GPR17; GPR65; GPRC5C; GPS1; GPX1; GRHL3; GRIN2B; GRK6; GSK3B; GSX1; GTF2A1; GTF2H1; GTPBP1; GUCY1A2; GYG1; H1-10.
MYC controls expression of H2AZ1; H3-3A; H3-3B; HAPSTR1; HBP1; HDGF; HEBP2; HENMT1; HERPUD1; HEXA; HHEX; HHIP; HIF1A; HIRA; HLX; HMGA1 [PMID 10891489]; HMGN2; HMOX1; HNRNPA1; HNRNPA3; HNRNPD; HNRNPDL; HNRNPF; HNRNPH2; HNRNPH3.
MYC controls expression of HNRNPM; HNRNPR; HOOK2; HOXA1; HOXA11; HOXA3; HOXA4; HOXA7; HOXA9; HOXB4; HOXB5; HOXB7; HOXB9; HOXC11; HOXC12; HOXC13; HOXC4; HOXC5; HOXD10; HPCA; HPCAL4; HPS3; HPS5; HRH3; HS3ST3A1.
MYC controls expression of HS3ST3B1; HSD11B1L; HSF4; HSP90AB1; HSP90B1; HSPA4 [PMID 1562593, 6438521]; HSPA9; HSPBAP1; HSPD1 [PMID 11511539, 12776177, 17967894]; HSPE1; HSPH1; HYAL2; ICAM5; ID1; IFRD1; IFRD2; IGF1R; IGF2BP1; IGF2BP3; IGF2R; IGSF22; IKZF3; IL10; IL15RA; IL1RAPL1.
MYC controls expression of ILF3; ILK; INO80; INSM1; IP6K1; IPO13; IPO4; IPO7; IQCG; IQGAP2; IRF2BPL; IRF9; IRS4; IRX2; IRX2-DT; ISL1; IVNS1ABP; JADE1; JADE2; JAKMIP1; JMJD1C; JOSD1; JPH1; JPT1; KANSL1L.
MYC controls expression of KANSL3; KAT14; KAT5; KAT6A; KBTBD2; KCMF1; KCNAB1; KCNE4; KCNH2; KCNH4; KCNK5; KCNN4; KCNQ5; KCNT2; KCTD15; KDM3A; KDM4C; KDM6A; KIAA0586; KICS2; KIT; KLF10; KLF11; KLF13; KLF9.
MYC controls expression of KLHDC3; KLHL28; KLHL35; KMT2A; KPNB1; KRTCAP2; KTN1; L1CAM; LAMB1; LAMP1; LAP3; LDHA [PMID 9192621]; LEF1; LEMD2; LHX9; LIG3; LIN28A; LINC01106; LINC02908; LMLN; LMNB1; LMO3; LMX1A; LNPK; LONP1.
MYC controls expression of LONRF3; LPXN; LRFN4; LRFN5; LRP5; LRP8; LRRC2; LRRC59; LSM14A; LTBR; LTV1; LYAR; LYPD1; LZTFL1; LZTS2; MACROD1; MAEL; MAFF; MAML3; MAN2A2; MANF; MAP7; MAPKAPK3; MARCHF8; MARCKSL1.
MYC controls expression of MAT2A; MAX; MBNL1; MCM2; MCM8; MCOLN1; MDN1; MEA1; MED28; MEOX2; MEPCE; METAP1D; METTL13; METTL8; MEX3B; MFHAS1; MFSD5; MGME1; MIA2; MICAL2; MICOS13; MICU1; MID1IP1; MIDEAS; MIEN1.
MYC controls expression of MINK1; MKRN3; MLXIP; MMP11; MMP23A; MMP23B; MNT; MON1A; MORF4L2; MPP3; MPV17; MRM1; MRPL27; MRPL40; MRTO4; MTAP; MTCH2; MTFP1; MTHFD1; MTUS1; MXD3; MXD4 [PMID 12418961, 16167342]; MYB; MYCL; MYL12A.
MYC controls expression of MYLIP; MYO19; NAA25; NAA30; NAA50; NACA; NADK2; NAPA; NAT10; NAT8L; NCL [PMID 10606642, 12776177, 16269333, 17599065]; NCOA6; NDUFA7; NDUFAF4; NDUFS1; NEFM; NEK6; NET1; NEURL2; NEUROD1; NEUROD2; NEUROD6; NEUROG3; NFATC3; NFATC4.
MYC controls expression of NID1; NIT1; NKAPD1; NKX2-2; NKX2-3; NKX2-8; NLN; NMNAT2; NOL4L; NOL6; NOL8; NOLC1; NOP56; NOTCH1; NPHS1; NPM1 [PMID 11604407]; NPTN; NPTX1; NR0B2; NR1D1; NR2E1; NR5A1; NR6A1; NRAS; NRIP3.
MYC controls expression of NRXN1; NSD3; NSF; NSMF; NSUN2; NTHL1; NTMT1; NTN3; NUDC; NUDT11; NUP153; NUP62CL; NUTF2; NXPH1; OBI1; ODC1 [PMID 8297793, 8356088, 12776737]; OGDHL; OGN; OGT; OLFM2; ONECUT1; OPRD1; ORAI2; OSBPL10; OSER1.
MYC controls expression of OSGEP; OSM; OSR1; P3H4; PA2G4; PABPC1; PABPC4; PAICS; PAIP2; PANK3; PATZ1; PAX2; PAX6; PBRM1; PCBP4; PCDHA10; PCED1A; PCSK4; PCYT2; PDCD6IP; PDGFB; PDIA2; PDIA4; PDK2; PDP2.
MYC controls expression of PDPR; PEPD; PER1; PES1; PET117; PFDN2; PFDN6; PFKFB3; PFN1; PGRMC2; PHC3; PHF20; PHF20L1; PHF7; PIAS4; PICALM; PIGW; PIK3IP1; PIP4K2B; PITPNA; PITX3; PKN1; PLA2G4A; PLA2G6; PLAG1.
MYC controls expression of PLAGL1; PLBD1; PLCD1; PLCG2; PLEKHA6; PLXNC1; PMEL; PNMA8A; POC1B; POGK; POGLUT1; POLA1; POLH; POLR1G; POLR2H; POLR2L; POLR3A; POLR3C; POLR3D [PMID 10606642, 12695333]; POLR3E; POP1; POU3F1; POU3F2; PPARGC1A; PPARGC1B.
MYC controls expression of PPAT; PPCS; PPM1A; PPP1R1B; PPP1R3B; PPP1R3C; PPP1R9B; PPP2R2B; PPRC1; PRDM4; PRDX4; PRELID1; PRKAG2; PRKCE; PRKCG; PRKCH; PRMT1; PROK2; PRPS1; PRPS2; PRR3; PRR7; PRRC2C; PSEN2; PSMB3.
MYC controls expression of PSME3; PSME3IP1; PTCH1; PTCHD4; PTF1A; PTGES2; PTGES3; PTGR3; PTK7; PTMA [PMID 1989881, 8196628, 12776177]; PTOV1; PTPRF; PUS1; PWP2; QTRT1; QTRT2; RAB24; RAB2A; RAB30; RAB31; RAB35; RAB3IL1; RABGAP1; RAD50; RAD9A.
MYC controls expression of RAI14; RAMP2; RANBP1; RAPGEF6; RARG; RASD2; RASGEF1B; RASGRP2; RBBP4; RBBP6; RBBP7; RBM15B; RBM19; RBM24; RBM26; RBM3; RCL1; RCOR2; REEP3; RELB; RETREG2; REV1; RFX4; RFX5; RGL1.
MYC controls expression of RHBDD3; RHEBL1; RHOBTB3; RIDA; RIMKLA; RLF; RLIM; RMND1; RND3; RNF115; RNF125; RNF128; RNF145; RNF146; RNF43; RNF44; RPA1; RPIA; RPL13A; RPL19; RPL22; RPL30; RPS11; RPS19; RPS2.
MYC controls expression of RPS28; RPS6KA3; RPS6KA5; RPUSD4; RRAGB; RRAGC; RRP15; RRP8; RRS1; RSPO2; RSPRY1; RTBDN; RTN4; RTN4R; RTN4RL2; RUNX1T1; RUNX2; RUSC1; RXRB; SAE1; SALL1; SAMD12; SASH3; SATB2; SC5D.
MYC controls expression of SCAMP3; SCFD2; SCML2; SCRT2; SCYL1; SDC1; SDHB; SDK1; SEC23IP; SEC61A1; SELENOS; SEMA3F; SEMA7A; SEPTIN3; SERBP1; SERPINF1; SET; SEZ6L; SEZ6L2; SFXN2; SGCD; SGK1; SGO1; SGTB; SHMT1 [PMID 12138190].
MYC controls expression of SHMT2; SHOC1; SIGMAR1; SIRT1; SIX1; SIX5; SLC12A4; SLC12A5; SLC12A6; SLC16A1; SLC17A2; SLC17A9; SLC1A1; SLC1A7; SLC20A1; SLC24A4; SLC25A32; SLC25A33; SLC25A37; SLC25A5; SLC25A51; SLC26A10P; SLC26A2; SLC31A2; SLC33A1.
MYC controls expression of SLC35A5; SLC36A1; SLC38A2; SLC38A5; SLC38A7; SLC39A11; SLC39A7; SLC43A1; SLC49A4; SLC4A11; SLC6A15; SLC7A3; SLC7A5; SLC7A5P1; SLC9A5; SLCO1C1; SLCO5A1; SMAD2; SMAD7; SMC3; SMCR8; SMG1; SMYD4; SNAP25; SNCAIP.
MYC controls expression of SNCB; SNN; SNRNP70; SNRPA; SNTB2; SNX16; SNX2; SNX5; SNX8; SOCS2; SOCS3; SORD; SORL1; SOX10; SOX12; SOX4; SPAG9; SPATA2L; SPG21; SPIN2A; SPINK5; SPNS1; SPOP; SPPL3; SRF.
MYC controls expression of SRFBP1; SRP72; SSR1; ST3GAL2; ST6GAL1; STAG2; STARD13; STAT3; STC2; STEEP1; STK31; STMN1; STMN4; STT3B; STX6; STXBP2; SUB1; SUCLG2; SUGP2; SUMF1; SUN2; SUPT16H; SYBU; SYNCRIP; SYNRG.
MYC controls expression of SYT12; SYT3; SYT6; SYT7; TAC1; TADA1; TAF11; TAF6L; TAGLN2; TAOK1; TAOK2; TBC1D15; TBC1D5; TBL1X; TBL1Y; TBX2; TBX4; TCEAL1; TCEAL3; TCEAL7; TCEAL8; TCERG1; TCF4; TCOF1; TDRD1.
MYC controls expression of TEF; TENM1; TESK2; TET2; TEX12; TFAP2C; TFAP4; TFB2M; TFRC [PMID 16508012]; TGFB2; TGFB3; TGIF1; TGIF2; THAP5; THUMPD2; TIAL1; TIMM10; TIMM50; TIMM8A; TIMM9; TIMP3; TLE3; TLE4; TLL1; TMED10.
MYC controls expression of TMEM108; TMEM109; TMEM132E-DT; TMEM156; TMEM248; TMEM258; TMEM43; TMEM47; TMEM59L; TMEM86A; TMUB1; TNFRSF21; TNPO2; TNXB; TOGARAM1; TOM1; TOM1L2; TOP1; TOP3A; TOPORS; TOX2; TP53 [PMID 8494784, 15034932, 24444383]; TPM2; TRAPPC8; TRIB1.
MYC controls expression of TRIM3; TRIM37; TRIM46; TRIM8; TRIP10; TRMO; TRMT2A; TRMT6; TRPC4AP; TRPM7; TSC2 [PMID 18056446]; TSC22D2; TSC22D4; TSEN2; TSHZ2; TSKU; TSR2; TSR3; TSSK3; TTLL11; TUBA4A; TUBA4B; TUG1; TXLNG; TXNDC12.
MYC controls expression of TYR; TYRO3; TYRP1; U2AF2; UBA1; UBE2B; UBE2C; UBE2D3; UBE2S; UBE3D; UBE4B; UBIAD1; UBR4; UBR5; UBXN1; UBXN10; UBXN6; UCHL1; UMPS; UNC45B; UQCC2; URI1; USP15; USP2; USP31.
MYC controls expression of USP34; USP36; UTP14A; UTP18; UTP4; UTY; UVRAG; VAPA; VARS2; VAX1; VEGFA; VGF; VLDLR; VNN1; VPS13A; VPS16; VPS26A; VPS33A; VPS37B; VPS50; VWA2; WASHC4; WBP2; WDR17; WDR46.
MYC controls expression of WDR77; WEE1; WFIKKN2; WIPI1; WNT1; WRAP53; WWC1; WWP2; XPO1; XPO5; XRN2; XYLT2; YBX1; YBX2; YBX3; YEATS2; YPEL5; YTHDF2; ZBTB10; ZBTB11; ZBTB40; ZBTB49; ZBTB5; ZBTB8OS; ZC2HC1C.
MYC controls expression of ZC3H10; ZCCHC7; ZCWPW1; ZDHHC14; ZDHHC5; ZFP1; ZFP36L1 [PMID 12747840]; ZFP91; ZFYVE26; ZHX2; ZIC1; ZMYM6; ZMYND12; ZNF296; ZNF318; ZNF362; ZNF367; ZNF503; ZNF565; ZNF574; ZNF593; ZNF711; ZNHIT6; ZNRF2; ZZZ3.
MYC has its expression controlled by E2F1 [PMID 1630819, 2524830, 3045126, 3677090, 9671459, 9727977 and 19 more]; E2F4 [PMID 1630819, 2524830, 3045126, 3677090, 9671459, 9727977 and 20 more]; FOXF2; MAZ; MEIS1; MYOD1; NHLH1; NKX2-1; RB1 [PMID 2524830, 12757710]; REPIN1; SP1 [PMID 16965535, 17141659]; TCF3; TFAP4; TFDP1 [PMID 1630819, 2524830, 3045126, 3677090, 9671459, 9727977 and 19 more]; TFDP2 [PMID 1630819, 3045126, 3677090, 9671459, 9727977, 11418595 and 18 more]; ZHX2.